GO term: sulfate assimilation
Species: Xenopus tropicalis
Database: Gene Ontology annotations
Description: The pathways by which inorganic sulfate is processed and incorporated into sulfated compounds.
Identifier: GO:0000103
Synonyms: sulphate assimilation
Parent terms: is a sulfur compound metabolic process
Aspect: biological process
Evidence codes: IBA biological aspect of ancestor; IEA electronic annotation

Genes annotated directly (2):
- papss1 (3'-phosphoadenosine 5'-phosphosulfate synthase 1): acts upstream of or within, IEA | involved in, IBA
- papss2 (3'-phosphoadenosine 5'-phosphosulfate synthase 2): acts upstream of or within, IEA | involved in, IBA
